Organism: Sus scrofa
Source: TISSUES (Jensen lab), experiments channel; confidence from 1 to 5 (part 1 of 3)
Aspect: BrendaTissueOBO

Genes annotated directly: confidence 0, Array (4078):
A0A286ZW56_PIG, A0A287ANY8_PIG, A0A287AP59_PIG, A0A287ARF8_PIG, A0A287ATV8_PIG, A0A287AW63_PIG, A0A287B4H3_PIG, A0A287B5P1_PIG, A0A287B8J8_PIG, A0A287BDN8_PIG, A0A287BHN8_PIG, A0A287BI91_PIG, A0A287BQ31_PIG, A0A5G2Q838_PIG, A0A5G2QE41_PIG, A0A5G2QGQ9_PIG, A0A5G2QIM0_PIG, A0A5G2QK97_PIG, A0A5G2QKY7_PIG, A0A5G2QSM7_PIG, A0A5G2QZ01_PIG, A0A5G2QZE0_PIG, A0A5G2R693_PIG, A0A5G2RDH0_PIG, A0A5G2RFA1_PIG,
A0A5G2RGZ8_PIG, A1BG, AAAS, AADAT, AAGAB, AASS, AATF, ABAT, ABCA1, ABCA3, ABCA6, ABCA7, ABCB5, ABCB6, ABCC1, ABCC10, ABCC3, ABCF2, ABCG8, ABHD11, ABHD17C, ABHD4, ABHD5, ABHD6, ABITRAM,
ABL2, ABRA, ABTB1, ABTB3, ACAD10, ACADL, ACADM, ACADS, ACAN, ACAT2, ACBD5, ACER2, ACER3, ACKR5, ACOT13, ACOT9, ACOX2, ACOX3, ACP6, ACSM5, ACTA1, ACTL6A, ACTRT2, ACTRT3, ACVRL1,
ACYP1, ADA, ADAM10, ADAM11, ADAM15, ADAM2, ADAM21, ADAM8, ADAMTS19, ADAMTS20, ADAMTS4, ADAMTS5, ADAMTS8, ADAP1, ADAP2, ADAR, ADAT1, ADAT2, ADCY10, ADCY2, ADD2, ADGRA1, ADGRA3, ADGRB2, ADGRB3,
ADGRG5, ADGRG7, ADGRL4, ADHFE1, ADI1, ADK, ADNP2, ADORA1, ADORA2A, ADORA3, ADPGK, ADPRH, ADPRS, ADRA2B, ADRA2C, ADRB1, ADSL, ADSS2, AEN, AFG1L, AGAP2, AGAP3, AGMO, AGPAT5, AGT,
AGTPBP1, AGTR2, AHCY, AHSG, AIFM1, AK1, AK2, AK5, AK8, AKAP17B, AKAP5, AKAP7, AKAP9, AKIRIN2, AKR1B1, AKR7A2, AKT2, ALAS1, ALAS2, ALB, ALDH16A1, ALDH1L1, ALDH4A1, ALDH5A1, ALDOB,
ALDOC, ALG5, ALG6, ALKBH2, ALKBH4, ALKBH6, ALKBH8, ALOX15B, ALOX5, ALOX5AP, AMBP, AMBRA1, AMDHD1, AMDHD2, AMER1, AMIGO2, AMIGO3, AMMECR1, AMN, AMOTL2, AMT, ANAPC10, ANAPC11, ANAPC13, ANAPC15,
ANAPC5, ANAPC7, ANGEL2, ANGPT2, ANK3, ANKMY2, ANKRD11, ANKRD13B, ANKRD22, ANKRD42, ANKRD46, ANKRD49, ANKRD6, ANKRD61, ANKS1A, ANKS3, ANKS6, ANLN, ANO9, ANP32E, AP1AR, AP1G2, AP1S1, AP1S2, AP2A1,
AP3M2, AP4B1, AP4E1, AP4S1, APBB1, APEH, APH1B, APLF, APLP1, APOBEC3B, APOE, APOM, APPBP2, APPL2, AQP2, AQP3, AQP4, AQP9, AR, ARAP1, ARAP2, ARF3, ARFIP1, ARGLU1, ARHGAP12,
ARHGAP23, ARHGAP24, ARHGAP28, ARHGAP30, ARHGAP39, ARHGAP45, ARHGDIB, ARHGEF1, ARHGEF10L, ARHGEF11, ARHGEF15, ARHGEF39, ARHGEF40, ARHGEF5, ARHGEF7, ARID1B, ARID3B, ARID4A, ARK2C, ARL10, ARL11, ARL2BP, ARL4A, ARL6, ARL8B,
ARMC7, ARNT2, ARPC3, ARRDC3, ARSB, ART1, ART4, AS3MT, ASAH2, ASAP1, ASB13, ASB15, ASB3, ASB5, ASB7, ASB8, ASCL4, ASF1A, ASNSD1, ASPHD2, ASTE1, ASXL1, ASXL3, ATAD2, ATCAY,
ATF5, ATG14, ATG16L1, ATG3, ATG4C, ATG9B, ATIC, ATL1, ATL3, ATOH8, ATOSB, ATP10B, ATP4B, ATP5ME, ATP5MG, ATP5MK, ATP6V0A4, ATP6V1B1, ATP6V1C1, ATP6V1D, ATP6V1F, ATP6V1H, ATPAF2, ATR, ATRIP,
ATXN2L, ATXN7L1, ATXN7L2, ATXN7L3, AURKA, AURKB, AVP, AVPI1, AVPR2, AWAT2, AXIN2, AZIN2, B3GALT1, B3GLCT, B4GALNT1, B4GALNT2, B4GALT2, B4GALT3, BAALC, BACC1, BAG1, BAG4, BAIAP2, BAMBI, BANK1,
BARD1, BARHL1, BAX, BAZ1A, BBLN, BBS12, BBS4, BCAP29, BCAS1, BCDIN3D, BCKDHB, BCL10, BCL11A, BCL2L13, BCL3, BCL6B, BCL7B, BCOR, BCORL1, BDH2, BEND4, BEST1, BET1, BEX1, BEX3,
BEX5, BFSP1, BHLHA9, BICD1, BICD2, BICDL1, BICRA, BID, BIN3, BLM, BLMH, BLNK, BLOC1S1, BLOC1S5, BLTP1, BLTP2, BLTP3B, BLVRA, BLZF1, BMI1, BMP2K, BMP3, BMP5, BMPER, BNIP1,
BOK, BOLA1, BOLA3, BPHL, BPIFA1, BPIFB2, BRAT1, BRD7, BRINP2, BRIX1, BRMS1L, BRPF3, BSPRY, BST1, BTBD1, BTBD17, BTBD8, BTD, BTN1A1, BTNL9, BUD23, BZW2, C11orf1, C11orf53, C11orf54,
C11orf80, C12H17orf75, C12orf29, C12orf49, C12orf50, C12orf65, C14H22orf15, C14orf119, C15H2orf69, C15orf39, C15orf48, C16orf58, C17H20orf173, C19orf12, C19orf54, C1GALT1, C1orf112, C1orf131, C1orf53, C1QL3, C1QTNF3, C1RL, C20orf27, C2CD3, C2CD5,
C2orf72, C2orf76, C2orf88, C3H2orf42, C3orf18, C4orf46, C5H22orf23, C5orf15, C5orf34, C6H19orf18, C6orf62, C7, C7orf50, C8A, C8G, C9, C9orf131, C9orf72, CA10, CA13, CA5B, CAB39L, CABCOCO1, CACNA1D, CACNA1E,
CACNA1G, CACNA1I, CACNB2, CACNB3, CACNG1, CADM1, CADM2, CADM4, CADPS2, CALCR, CALHM4, CALY, CAMK2N1, CAMKK1, CAMSAP1, CAPG, CAPN3, CAPRIN1, CAPRIN2, CARD19, CARHSP1, CARMIL1, CARNMT1, CASD1, CASP8AP2,
CASP9, CASR, CASS4, CATSPER2, CATSPERG, CAV2, CAVIN4, CBFA2T3, CBLN4, CBR4, CBX4, CBX8, CBY2, CC2D1B, CC2D2B, CCAR2, CCBE1, CCDC102A, CCDC107, CCDC120, CCDC136, CCDC137, CCDC14, CCDC146, CCDC177,
CCDC180, CCDC185, CCDC188, CCDC24, CCDC33, CCDC47, CCDC59, CCDC60, CCDC61, CCDC66, CCDC69, CCDC71, CCDC74B, CCDC88A, CCDC9, CCDC90B, CCDC92, CCL17, CCL24, CCL4, CCM2, CCN4, CCNB1, CCNB1IP1, CCNB2,
CCNC, CCNG2, CCNQ, CCNYL1, CCR10, CCSAP, CCT6A, CCT8L2, CD1.1, CD200, CD200R1, CD209, CD22, CD247, CD248, CD28, CD2BP2, CD300LG, CD37, CD3E, CD40, CD53, CD68, CD69, CD72,
CD79B, CD8A, CD8B, CDC123, CDC14A, CDC25A, CDC26, CDC34, CDC37L1, CDC40, CDC42EP4, CDC42SE1, CDCA7, CDCP1, CDH12, CDH16, CDH18, CDH22, CDH23, CDH24, CDH6, CDH7, CDHR1, CDIP1, CDK1,
CDK11, CDK15, CDK2AP1, CDK3, CDK5R1, CDK8, CDKAL1, CDKL1, CDKN1A, CDKN2AIP, CDKN2C, CDKN3, CDON, CDPF1, CDR2L, CDX2, CDYL, CEACAM16, CEBPA, CECR2, CELA2, CELF1, CELF6, CELSR3, CENPC,
CENPK, CENPV, CEP104, CEP131, CEP135, CEP170B, CEP20, CEP290, CEP41, CEP43, CEP68, CEP70, CEP76, CEP89, CEP97, CERCAM, CFAP157, CFAP184, CFAP65, CFAP70, CFAP97, CFL2, CFP, CFTR, CGREF1,
CGRRF1, CHADL, CHCHD10, CHD1, CHD1L, CHD7, CHDH, CHGB, CHM, CHMP1A, CHMP4C, CHN1, CHN2, CHODL, CHRD, CHRDL2, CHRNA9, CHRNB1, CHST12, CHST15, CIAO1, CIAPIN1, CIB1, CIDEA, CIDEC,
CIITA, CILP, CINP, CISD3, CISH, CITED4, CKAP2, CLASRP, CLCA4, CLCC1, CLCF1, CLCN1, CLCN5, CLCN6, CLDN14, CLDN18, CLDN23, CLDN8, CLEC11A, CLEC12A, CLEC16A, CLEC19A, CLEC1A, CLEC2B, CLIC5,
CLIP2, CLK3, CLN6, CLN8, CLPTM1L, CLRN3, CLUH, CMAH, CMAS, CMTM5, CMTM6, CMTR1, CMTR2, CNDP1, CNDP2, CNGA2, CNIH1, CNIH3, CNKSR1, CNPY2, CNR2, CNST, CNTN3, CNTN5, CNTN6,
CNTNAP5, CNTROB, COG2, COG5, COL16A1, COL19A1, COL27A1, COL4A4, COL4A5, COL8A2, COL9A2, COLEC10, COLGALT2, COLQ, COMMD2, COMMD6, COMTD1, COP1, COPS5, COPS7A, COPS8, COPS9, COQ5, COQ8A, COQ9,
CORIN, CORO1A, CORO2A, COX10, COX15, COX17, COX18, COX7A2, COXFA4L2, CPEB1, CPN1, CPNE4, CPPED1, CPS1, CPSF2, CPSF4, CPT2, CRABP2, CRACDL, CRACR2A, CRADD, CREB3, CREB3L4, CRISP2, CRLF3,
CRNN, CROT, CRTAC1, CRTAP, CRTC2, CRY1, CRYBB2, CRYBG1, CRYGN, CRYM, CRYZ, CRYZL1, CSF2, CSF3, CSGALNACT1, CSK, CSNK1G1, CSNK1G2, CSPP1, CSRNP1, CSTF3, CTBP2, CTCFL, CTDP1, CTH,
CTNNA2, CTNNA3, CTNNBIP1, CTNNBL1, CTNND2, CTNS, CTPS2, CTRB2, CTRL, CTSS, CTTNBP2, CUEDC1, CUL2, CUL4B, CUL5, CUTA, CUTC, CWC22, CXADR, CXXC1, CYB561D1, CYB5A, CYB5D2, CYB5R1, CYC1,
CYFIP2, CYP19A1, CYP1A1, CYP27A1, CYP2C293, CYP2U1, CYP2W1, CYP39A1, CYP4A24, CYP4B1, CYP4V2, CYP51A1, CYP7B1, CYRIA, CYRIB, CYTIP, DACH1, DALRD3, DARS1, DARS2, DAZAP1, DBH, DBNDD1, DBP, DBT,
DCAF11, DCAF12, DCBLD1, DCBLD2, DCLK2, DCLRE1A, DCP1B, DCPS, DCTN2, DCUN1D4, DCX, DDHD1, DDN, DDRGK1, DDX1, DDX10, DDX20, DDX21, DDX23, DDX24, DDX4, DDX42, DDX47, DDX52, DDX55,
DDX60, DECR2, DEFB1, DEFB114, DEGS2, DENND11, DENND2A, DENND2B, DENND2C, DENND2D, DENND3, DENND4B, DEPP1, DERL3, DET1, DFFA, DFFB, DGAT1, DGKA, DGKE, DGKK, DGKZ, DGUOK, DHCR7, DHDDS,
DHFR, DHRS4, DHRS7, DHTKD1, DHX30, DHX32, DHX40, DHX57, DHX58, DIO2, DIO3, DIP2B, DIPK1A, DIPK1B, DIPK1C, DIS3L, DIS3L2, DISP2, DISP3, DKK1, DLD, DLEU7, DLG2, DLL4, DLX1,
DMAP1, DMRTA2, DMRTB1, DMXL1, DNAAF8, DNAH10, DNAH12, DNAH9, DNAJA3, DNAJB12, DNAJB3, DNAJC12, DNAJC13, DNAJC15, DNAJC16, DNAJC17, DNAJC18, DNAJC2, DNAJC21, DNAJC27, DNAJC5B, DNAJC7, DNAL1, DNM1, DNPEP,
DNTTIP1, DOCK4, DOK7, DOLK, DOLPP1, DONSON, DOP1B, DPF1, DPF2, DPH5, DPM2, DPP3, DPP8, DPYS, DRAM2, DRAXIN, DRD2, DRG1, DSE, DSG1, DSG2, DSP, DSTYK, DTL, DTWD1,
DTX1, DTX3, DTX3L, DUOX1, DUSP13B, DUSP2, DUSP26, DUSP28, DUSP4, DVL1, DYM, DYNC1I1, DYNC1I2, DYNC1LI1, DYNC2I1, DYNLT3, DYRK1B, DYSF, DZANK1, DZIP1L, DZIP3, E2F1, E2F3, E2F5, E4F1,
EAF2, EAPP, EBAG9, EBF4, EBP, ECD, ECHS1, EDA, EDAR, EDARADD, EDC3, EDDM3B, EDEM2, EDN1, EED, EEF2K, EEF2KMT, EEIG2, EFCAB7, EFL1, EFNA5, EFR3B, EFS, EGFL6, EGFL7,
EGLN2, EHBP1, EHF, EIF2AK2, EIF2AK3, EIF2B2, EIF2B3, EIF2D, EIF2S1, EIF3D, EIF3I, EIF3M, EIF4E2, EIF4ENIF1, EIF5B, ELAC1, ELAPOR1, ELAPOR2, ELAVL3, ELF3, ELK4, ELL, ELMOD3, ELOVL1, ELP1,
ELP2, EMC2, EMC3, EMC8, EMC9, EME1, EMID1, EMILIN1, EMILIN2, EMILIN3, EML2, EML3, EMX2, ENDOD1, ENGASE, ENHO, ENO3, ENOSF1, ENPP4, ENSA, ENTR1, ENTREP2, EPB41L3, EPCAM, EPDR1,
EPHA8, EPHB4, EPHB6, ERBB2, ERBB3, ERCC6L2, ERCC8, ERH, ERI2, ERICH3, ERMP1, ERN1, ERO1B, ESCO1, ESCO2-2, ESF1, ESPNL, ESRRB, ESRRG, ETFDH, ETNPPL, ETV1, ETV3, EVC, EVI5,
EVI5L, EXD2, EXD3, EXO1, EXO5, EXOG, EXOSC1, EXOSC2, EXOSC3, EXOSC4, EXOSC8, EXPH5, EXTL2, EZH1, EZR, F12, F1RHG2_PIG, F1RI37_PIG, F1RJ99_PIG, F1RN91_PIG, F1RNR1_PIG, F1RPC9_PIG, F1RWE6_PIG, F1RYF6_PIG, F1RYH2_PIG,
F1S1H9_PIG, F1S1S3_PIG, F1S501_PIG, F1S6W1_PIG, F1S975_PIG, F1S9H7_PIG, F1SER8_PIG, F1SF13_PIG, F1SMH2_PIG, F1SSN1_PIG, F1SUX2_PIG, F2RL2, FA2H, FAABTP, FABP5, FAH, FAM110B, FAM114A2, FAM117A, FAM117B, FAM120B, FAM124A, FAM131C, FAM149A, FAM149B1,
FAM171A2, FAM171B, FAM180A, FAM185A, FAM193A, FAM199X, FAM20C, FAM217B, FAM221B, FAM3A, FAM53C, FAM76B, FAM78A, FAM78B, FAM81A, FAM89A, FANCG, FANCI, FAR2, FARP1, FASLG, FASTK, FASTKD4, FBLIM1, FBLL1,
FBLN7, FBP1, FBXL18, FBXL6, FBXO22, FBXO24, FBXO3, FBXO39, FBXO4, FBXO40, FBXO7, FBXW8, FCAMR, FCGBP, FCRLA, FCSK, FES, FEZ1, FEZ2, FFAR4, FGD5, FGF12, FGF14, FGF20, FGF21,
FGF8, FGFR3, FGG, FGGY, FHDC1, FHIP2B, FHL2, FIS1, FITM1, FITM2, FJX1, FKBP1B, FKBP4, FKBP7, FKBPL, FLOT2, FLT3, FLVCR1, FLYWCH1, FMN2, FMO2, FNBP1L, FNDC4, FNDC5, FNTB,
FOLH1B, FOXA2, FOXA3, FOXB1, FOXD4, FOXE3, FOXF2, FOXI1, FOXL1, FOXM1, FOXRED2, FRG1, FRMD1, FRMD3, FRMD4B, FRMD8, FRMPD2, FSCN1, FSD1L, FST, FSTL5, FTCD, FTH1, FTSJ1, FUBP3,
FUNDC1, FUOM, FUT1, FUT2, FUT9, FXN, FXR2, FZD3, FZD6, G2E3, G6PC3, GABPB1, GABPB2, GABRB2, GABRG2, GABRQ, GAD2, GADD45G, GAL3ST4, GALK1, GALM, GALNT11, GALNT18, GALNT5, GALNT7,
GALNT9, GALP, GAN, GANC, GAPVD1, GAREM2, GASK1B, GATA2, GATA4, GATA5, GATAD1, GATC, GATM, GBE1, GCC1, GCC2, GCKR, GCLC, GCLM, GDAP1, GDAP1L1, GDF11, GDF2, GDF9, GDPD2,
GDPD5, GEMIN5, GET1, GFI1B, GFM1, GFOD1, GFRA2, GFRA4, GGA3, GGNBP2, GGPS1, GGT1, GGTA1, GHDC, GIGYF2, GINM1, GJD4, GK5, GLA, GLI2, GLI4, GLMN, GLMP, GLRB, GLRX5,
GLTPD2, GM2A, GMCL1, GMDS, GMPR, GMPR2, GMPS, GNA14, GNB1L, GNB3, GNG13, GNG14, GNL1, GNLY, GNPDA2, GNRHR2, GOLGA2, GOLGA5, GOLGB1, GOLT1B, GON4L, GOPC, GOT1, GP2, GPAM,
GPAT3, GPATCH1, GPATCH2, GPATCH4, GPC4, GPD1, GPD1L, GPD2, GPHN, GPN1, GPR108, GPR15, GPR158, GPR176, GPR183, GPR19, GPR33, GPR37L1, GPR52, GPR55, GPR63, GPR68, GPR75, GPR83, GPR87,
GPRC5C, GPRC6A, GPT, GRAMD1B, GRAMD1C, GRAMD4, GRAP2, GRB10, GRB14, GREB1, GREB1L, GREM1, GRHL2, GRHPR, GRIA1, GRIA4, GRID1, GRIK2, GRIK3, GRIK5, GRIN2A, GRIN3A, GRIP2, GRK4, GRK7,
GRM1, GRM7, GRP, GRTP1, GSDMD, GSE1, GSKIP, GSS, GSTCD, GSTK1, GSTM3, GSTZ1, GTF2A1, GTF2B, GTF2H3, GTF3A, GTF3C1, GTF3C3, GTF3C5, GTF3C6, GTPBP10, GTPBP4, GTSF1, GUCD1, GUCY2D,
GUF1, GUSB, GZMM, H2AC1, HABP4, HACL1, HADHB, HAMP, HAND1, HAO1, HAPLN3, HAS2, HAT1, HAUS5, HAUS6, HAVCR1, HAX1, HBS1L, HCLS1, HCRT, HDAC2, HDAC8, HDGFL1, HEATR1, HEATR6,
HEBP2, HECA, HECTD3, HECTD4, HELB, HEMK1, HENMT1, HEPACAM2, HES3, HES6, HEXIM1, HEXIM2, HGF, HHIP, HHIPL1, HIBCH, HID1, HIGD1A, HINT1, HINT3, HIRIP3, HIVEP1, HK1, HK3, HLTF,
HLX, HMBS, HMCES, HMGA2, HMGCL, HMGCLL1, HMGN3, HMGXB3, HMOX2, HMX1, HMX2, HNF1A, HNMT, HNRNPAB, HNRNPLL, HOMER2, HOXA13, HOXA3, HOXA4, HOXA7, HOXB1, HOXB2, HOXB4, HOXB5, HOXB6,
HOXB8, HOXC13, HOXD3, HOXD4, HOXD8, HPD, HPGD, HPN, HPS5, HPSE2, HRH1, HS3ST3A1, HS3ST5, HS6ST3, HSD11B1, HSD11B1L, HSD17B1, HSD3B1, HSDL1, HSDL2, HSF1, HSF2, HSF2BP, HSPA12A, HSPA13,
HSPA14, HSPB9, HSPBAP1, HTR1E, HTR2A, HTR2B, HTR3A, HTT, HYAL1, HYKK, HYPK, I3LA07_PIG, I3LN83_PIG, I3LND9_PIG, I3LQ36_PIG, IBSP, ICE1, ICE2, ICMT, ID3, ID4, IDO1, IER3IP1, IFFO1, IFFO2,
IFI35, IFI44, IFIT2, IFN-DELTA-5, IFRD2, IFT122, IFT22, IFT38, IFT54, IFT56, IFT57, IFT88, IGDCC4, IGF2BP1, IGFALS, IGSF1, IGSF11, IGSF21, IGSF8, IGSF9, IKBKB, IKBKE, IKBKG, IL10RA, IL11RA,
IL12A, IL15, IL17RC, IL18BP, IL1B, IL1B2, IL21R, IL22RA1, IL25, IL33, IL34, ILKAP, IMMP2L, IMMT, IMP4, IMPA1, IMPG1, INA, ING1, ING2, ING3, INIP, INKA2, INO80B, INO80E,
INPP4B, INPP5D, INPP5F, INS, INSYN2A, INTS1, INTS14, INTS2, INTS4, INTS5, INTS6, INTS6L, INTS7, INTS8, IPO8, IQSEC3, IQUB, IRAG2, IRAK2, IRF9, IRGQ, IRS4, ISG20L2, ISM2, ISOC2,
ISX, ITFG2, ITGA2B, ITGB2, ITGB3, ITGB4, ITGB6, ITIH1, ITIH2, ITPKC, IZUMO1R, IZUMO2, IZUMO3, JADE1, JADE3, JAG2, JAK2, JAM2, JARID2, JMJD6, JMJD7, JMY, JPH1, JPT1, K7GLM8_PIG,
K7GRN6_PIG, KASH5, KAT2A, KAT8, KATNA1, KATNB1, KATNIP, KAZALD1, KBTBD3, KBTBD7, KCNB1, KCNC3, KCNC4, KCND2, KCND3, KCNE4, KCNG1, KCNG2, KCNG4, KCNH2, KCNIP1, KCNJ11, KCNJ15, KCNJ3, KCNK1,
KCNK15, KCNMB3, KCNQ5, KCNU1, KCTD1, KCTD11, KCTD12, KCTD17, KCTD2, KCTD7, KDM3A, KDM6B, KHDRBS3, KHK, KHNYN, KHSRP, KIAA0513, KIAA0586, KIAA0754, KIAA1614, KIAA2013, KIF14, KIF15, KIF17, KIF1A,
KIF1C, KIF20B, KIF21A, KIF24, KIF27, KIF2C, KIF3C, KIFC3, KIRREL3, KISS1, KITLG, KLHDC2, KLHDC4, KLHDC7A, KLHDC8A, KLHL1, KLHL14, KLHL20, KLHL29, KLHL32, KLHL33, KLHL35, KLHL4, KLHL41, KLHL5,
KLK1, KMT2B, KMT2D, KMT5B, KNDC1, KPNA7, KPTN, KRT10, KRT25, KRT32, KRT72, KRT75, KRT82, KRTCAP3, KSR1, KTI12, KTN1, KY, KYAT3, KYNU, L1CAM, L3MBTL3, LAMP1, LAMTOR1, LANCL1,
LAPTM5, LARP6, LARS2, LBP, LCK, LCN15, LCN2, LCN6, LCOR, LCORL, LCP1, LDLRAD1, LDLRAD2, LDLRAD3, LDLRAD4, LEF1, LEMD2, LEO1, LETM1, LETM2, LGALS3, LGI1, LGI2, LGI3, LGI4,
LGR6, LHCGR, LHFPL7, LHX2, LHX4, LHX6, LHX8, LHX9, LIAS, LIF, LIG4, LIMD2, LIMK1, LIN37, LIN52, LIN54, LIN7B, LINGO1, LIPE, LIPG, LLPH, LMBR1, LMBR1L, LMBRD1, LMLN,
LMNB2, LMTK1, LMTK2, LMX1A, LMX1B, LNP1, LNX2, LOC100151922, LOC100152206, LOC100152428, LOC100152475, LOC100152878, LOC100153093, LOC100153094, LOC100153240, LOC100153261, LOC100153360, LOC100153496, LOC100154179, LOC100154405, LOC100154723, LOC100154959, LOC100155088, LOC100155138, LOC100155678,
LOC100156062, LOC100156107, LOC100156142, LOC100156740, LOC100156904, LOC100156995, LOC100157169, LOC100157267, LOC100157581, LOC100157950, LOC100157987, LOC100158011, LOC100511340, LOC100511607, LOC100511675, LOC100511945, LOC100512033, LOC100512549, LOC100512873, LOC100512945, LOC100512976, LOC100513011, LOC100513259, LOC100513362, LOC100513415,
LOC100513557, LOC100513800, LOC100513817, LOC100513863, LOC100514009, LOC100514282, LOC100514671, LOC100514860, LOC100515042, LOC100515044, LOC100515166, LOC100515551, LOC100515559, LOC100515837, LOC100516039, LOC100516084, LOC100516454, LOC100516631, LOC100516720, LOC100516797, LOC100516817, LOC100517129, LOC100517524, LOC100517545, LOC100517771,
LOC100518442, LOC100518622, LOC100519177, LOC100519326, LOC100519506, LOC100519659, LOC100519674, LOC100520313, LOC100520342, LOC100520442, LOC100520757, LOC100520991, LOC100521825, LOC100521877, LOC100522088, LOC100522130, LOC100522145, LOC100522147, LOC100522401, LOC100523076, LOC100523420, LOC100523624, LOC100523670, LOC100523780, LOC100523805,
LOC100523835, LOC100523913, LOC100524016, LOC100524156, LOC100524576, LOC100524737, LOC100524873, LOC100525053, LOC100525318, LOC100525350, LOC100525476, LOC100525729, LOC100620339, LOC100620521, LOC100621521, LOC100622082, LOC100622415, LOC100622424, LOC100622780, LOC100624085, LOC100624086, LOC100624136, LOC100624149, LOC100624226, LOC100625810,
LOC100627167, LOC100628183, LOC100736569, LOC100736607, LOC100737069, LOC100737180, LOC100737816, LOC100737912, LOC100738083, LOC100738412, LOC100738642, LOC100738739, LOC100739490, LOC102158088, LOC102164650, LOC102165484, LOC102165928, LOC102166678, LOC106504191, LOC106504368, LOC106504545, LOC106506400, LOC106509673, LOC106510297, LOC110255204,
LOC110255217, LOC110255221, LOC110255326, LOC110255360, LOC110256445, LOC110256446, LOC110256581, LOC110257692, LOC110258087, LOC110258123, LOC110258217, LOC110258323, LOC110258631, LOC110258900, LOC110258939, LOC110258963, LOC110259001, LOC110259104, LOC110259265, LOC110261298, LOC110262260, LOC396795, LOC641352, LONP2, LONRF1,
LONRF2, LOXL2, LOXL3, LOXL4, LPCAT1, LPCAT2, LPIN1, LRFN3, LRFN5, LRIT1, LRP11, LRP2, LRP3, LRP8, LRRC24, LRRC4, LRRC57, LRRC63, LRRC8B, LRRFIP2, LRRN2, LRRTM3, LRSAM1, LRWD1, LSAMP,
LSM11, LSM14A, LSM3, LSR, LTN1, LTV1, LUC7L, LY6H, LY75, LYN, LYPD1, LYPLA2, LYSMD4, LZTFL1, LZTR1, MACO1, MACROH2A2, MAFF, MAFK, MAGEL2, MAGI1, MAGOHB, MAK16, MAMDC4, MAML3,
MAN1C1, MANBA, MANF, MANSC4, MAP1A, MAP1LC3A, MAP1LC3B, MAP2K5, MAP3K12, MAP3K13, MAP3K14, MAP3K21, MAP3K8, MAP6, MAP7D3, MAPDA, MAPK14, MARK1, MASP1, MAST2, MASTL, MAT2B, MATN1, MATN2, MAU2,
MBOAT7, MC3R, MCAT, MCCD1, MCEE, MCF2, MCHR1, MCM4, MCM8, MCRIP2, MCRS1, MCUR1, MDC1, MDFI, MDFIC, MDGA1, MDGA2, MDN1, ME1, ME3, MED10, MED17, MED24, MED25, MED27,
MED7, MED8, MEDAG, MEGF11, MEGF8, MEIS2, MEIS3, MEMO1, MEOX1, MEPCE, MESP1, METAP1, METAP1D, METRNL, METTL21A, METTL24, METTL25, METTL25B, METTL4, METTL6, MFAP3, MFN2, MFSD11, MFSD8, MGAT3,
MGAT4A, MGAT4C, MGAT5B, MGRN1, MGST3, MIB2, MICAL1, MICALL1, MICALL2, MICU3, MID1IP1, MID2, MIDEAS, MIER1, MIF, MIGA1, MINAR1, MINDY3, MINDY4, MIOS, MIR100, MIR105-2, MIR1285, MIR146B, MIR181C,
MIR187, MIR196A-2, MIR21, MIR218-1, MIR2411, MIR29C, MIR34A, MIR362, MIR429, MIR484, MIR504, MIR652, MIR9-1, MIR95, MIR98, MIR99B, MIRLET7I, MIS18BP1, MKRN1, MKRN2, MLH1, MLLT11, MLLT3, MMAB, MMD,
MME, MMGT1, MMP1, MMP19, MMP24, MMRN1, MNDA, MNX1, MOB3C, MOGAT2, MOK, MON1A, MORC3, MOSPD3, MOV10, MOXD1, MPC2, MPDU1, MPHOSPH8, MPI, MPLKIP, MPP7, MPZL3, MR1, MRC1,
MRE11, MRM1, MROH6, MRPL1, MRPL12, MRPL13, MRPL14, MRPL19, MRPL20, MRPL28, MRPL35, MRPL36, MRPL43, MRPL45, MRPL46, MRPL47, MRPL50, MRPL52, MRPL53, MRPS11, MRPS15, MRPS17, MRPS18A, MRPS24, MRPS27,
MRPS31, MRPS34, MRPS35, MRPS5, MS4A12, MSH5, MSI1, MSL1, MSMB, MSX1, MT-2B, MTA2, MTA3, MTARC1, MTCL1, MTCP1, MTERF1, MTERF2, MTERF3, MTF1, MTF2, MTFR1, MTFR2, MTHFD1L, MTHFD2,
MTIF2, MTM1, MTMR10, MTMR14, MTMR4, MTMR9, MTO1, MTOR, MTPAP, MTREX, MTRR, MTX1, MUSK, MVP, MYB, MYBBP1A, MYBPH, MYC, MYCL, MYCN, MYCT1, MYD88, MYH14, MYH7, MYL1,
MYO10, MYO16, MYO1B, MYO1G, MYO6, MYOC, MYOM1, MYPOP, MYT1L, N4BP2, N4BP3, NAA16, NAA30, NAA35, NAA38, NAAA, NABP2, NACAD, NAGLU, NAGPA, NALF2, NANOG, NAPB, NARS2, NBEAL2,
NCAPD2, NCAPD3, NCBP2, NCCRP1, NCF1, NCKAP1L, NCKAP5, NCKIPSD, NCLN, NCMAP, NCOA7, NCR2, NDOR1, NDP, NDST3, NDUFA1, NDUFA10, NDUFA3, NDUFA5, NDUFA8, NDUFAB1, NDUFAF3, NDUFB1, NDUFB11, NDUFB4,
NDUFB5, NDUFB9, NDUFS1, NDUFS5, NDUFS6, NEBL, NECAP2, NECTIN2, NECTIN3, NEDD4, NEDD8, NEFL, NEFM, NEGR1, NEIL1, NEIL3, NEK1, NEK10, NEK4, NELFA, NELFB, NENF, NEURL1, NEURL1B, NEURL3,
NEURL4, NEXMIF, NFATC2, NFATC2IP, NFKB1, NFKBIE, NFRKB, NFX1, NGB, NGDN, NGFR, NHERF1, NHLH2, NHLRC2, NHSL3, NIF3L1, NIM1K, NIN, NIP7, NIPAL3, NIPSNAP1, NIT2, NKAP, NKG7, NKIRAS2,
NKX1-2, NKX2-1, NKX2-4, NKX2-8, NKX3-1, NKX6-1, NLRC3, NLRP7, NMBR, NMD3, NME2, NME3, NME7, NMNAT2, NMRAL1, NMUR1, NMUR2, NNMT, NOAZFP, NOC3L, NOC4L, NOL4, NOL6, NOLC1, NOP2,
NOPCHAP1, NOS1AP, NOS2, NOXA1, NPAS3, NPAT, NPC1, NPFF, NPFFR2, NPHP3, NPL, NPLOC4, NPM3, NPSR1, NPTX1, NPTX2, NPTXR, NPY1R, NR2C1, NR2C2AP, NR2F1, NR4A2, NR5A1, NR5A2, NRAP,
NRARP, NRBF2, NRG3, NRG4, NRIP2, NRIP3, NSD1, NSD2, NSF, NSFL1C, NSMCE4A, NSRP1, NSUN2, NSUN4, NT5M, NTF3, NTF4, NTHL1, NTM, NTN3, NTN5, NTNG1, NUB1, NUBP2, NUDC,
NUDCD3, NUDT1, NUDT13, NUDT17, NUP107, NUP133, NUP153, NUP188, NUP210, NUP35, NUP42, NUP54, NUP62, NUS1, NUTF2, NXPE3, NXPH2, NXPH3, NXT1, OASL, OAZ2, OBI1, OBP2B, OCSTAMP, ODAD4,
ODF2L, OGFOD3, OGG1, OLF42-3, OLFM3, OLFML1, OLIG1, OLR1, OMA1, ONECUT1, OPA1, OPRK1, OR10A4, OR10S1, OR10Z1, OR11H7, OR13C3, OR4E2, OR51A7, OR51C1P, OR52H1, OR52N5, OR6K3, OR6K6, OR6N2,
OR6P1, ORAI1, ORAI2, ORC3, ORC5, OSBP2, OSBPL10, OSBPL1A, OSBPL5, OSBPL6, OSGIN2, OSTC, OTC, OTOP3, OTOS, OTUD7B, OTULIN, OTULINL, OXCT1, OXNAD1, OXSM, P2RX6, P2RY1, P2RY10, P2RY12,
P2RY13, P2RY14, P2RY6, P3H4, P4HTM, PABIR2, PACC1, PACS1, PACSIN2, PADI4, PAFAH1B3, PAG1, PAK1IP1, PAK3, PALS1, PAM16, PAMR1, PANX1, PAPOLG, PAQR3, PAQR4, PAQR6, PAQR9, PARD6B, PARD6G,
PARP11, PARP12, PARP14, PARS2, PARVG, PATZ1, PAX1, PCCA, PCCB, PCDH1, PCED1A, PCGF1, PCGF3, PCGF5, PCGF6, PCLAF, PCLO, PCMT1, PCNX2, PCP4L1, PCSK2, PCSK4, PCSK9, PCYOX1L, PCYT1B,
PDAP1, PDC, PDCD1LG2, PDCD5, PDCD7, PDCL, PDE10A, PDE1B, PDE1C, PDE7B, PDE9A, PDGFA, PDIA2, PDIA5, PDIK1L, PDK2, PDPN, PDXK, PDYN, PDZD7, PDZRN3, PEBP4, PECR, PEDS1, PEF1,
PELP1, PENK, PER2, PEX11A, PEX13, PEX14, PEX6, PFDN2, PFDN4, PFDN6, PFKFB1, PFKFB2, PFKFB4, PGAM2, PGAP3, PGAP6, PGD, PGM2, PGM3, PGP, PGRMC1, PHB1, PHB2, PHC1, PHF1,
PHF12, PHF14, PHF7, PHF8, PHGDH, PHKA1, PHKB, PHLDA2, PHLDB2, PHLPP1, PHLPP2, PHYHD1, PHYHIP, PHYKPL, PIANP, PIAS4, PICK1, PIDD1, PIF1, PIGV, PIGZ, PIH1D1, PIK3C2G, PIK3IP1, PIK3R4,
PIKFYVE, PILRA, PIM1, PIMREG, PIN1, PIP4P1, PIP4P2, PIR, PITPNM3, PITRM1, PITX2, PITX3, PJA1, PKD2L1, PKDCC, PKLR, PKN3, PKNOX2, PKP1, PKP4, PLA1A, PLA2G1B, PLA2G3, PLA2G4A, PLA2R1,
PLAA, PLAAT3, PLAG1, PLAUR, PLCD3, PLCD4, PLCG1, PLCG2, PLCH1, PLCH2, PLCXD3, PLD2, PLEK2, PLEKHA2, PLEKHA4, PLEKHA5, PLEKHG3, PLEKHH2, PLEKHM2, PLEKHO1, PLEKHS1, PLIN2, PLIN3, PLIN4, PLK1,
PLK3, PLK4, PLLP, PLP1, PLPP6, PLPP7, PLPPR1, PLPPR5, PLXNB1, PM20D2, PML, PMM1, PMP2, PMPCB, PNLIP, PNO1, PNP, PNPLA1, PNPLA4, PODN, POFUT1, POFUT2, POGLUT1, POGLUT3, POLD2,
POLD3, POLDIP2, POLE, POLG, POLI, POLL, POLR1D, POLR1E, POLR1F, POLR1H, POLR2H, POLR2J, POLR3B, POLR3C, POLR3E, POMT1, POMT2, PON2, POP4, POP7, POU2AF1, POU3F4, POU6F1, POU6F2, PPARA,
PPAT, PPEF1, PPFIBP2, PPIH, PPIP5K1, PPL, PPM1G, PPM1J, PPM1M, PPME1, PPOX, PPP1R10, PPP1R13L, PPP1R14A, PPP1R14C, PPP1R16B, PPP1R1A, PPP1R21, PPP1R26, PPP1R35, PPP1R3G, PPP1R7, PPP1R8, PPP1R9B, PPP2R2C,
PPP2R3A, PPP2R5A, PPP2R5B, PPP2R5D, PPP6R2, PPP6R3, PPTC7, PRDM10, PRDM12, PRDM15, PRDM5, PRDX3, PRDX4, PREB, PREPL, PRF1, PRICKLE3, PRIM1, PRIM2, PRKAB1, PRKAG2, PRKAR1B, PRKCH, PRKCQ, PRKCZ,
PRKD2, PRKDC, PRKN, PRKRA, PRLR, PRM2, PRMT1, PRND, PROK1, PROM2, PROX1, PROX2, PRPF4, PRPF40B, PRPH, PRPS2, PRR15, PRR19, PRR35, PRRC2B, PRRG2, PRRT2, PRSS12, PRSS16, PRSS22,
PRSS55, PRSS56, PRSS57, PRXL2C, PSAT1, PSD, PSEN2, PSIP1, PSMA2, PSMA3, PSMB7, PSMC2, PSMC6, PSMD11, PSMD12, PSMD14, PSMD6, PSMD8, PSMD9, PSME2, PSMG4, PTCH1, PTCRA, PTGFR, PTH1R,
PTH2, PTH2R, PTK2B, PTOV1, PTPN18, PTPN23, PTPN3, PTPN4, PTPN5, PTPN7, PTPRC, PTPRE, PTPRJ, PTPRU, PTRH2, PUS3, PUSL1, PWP1, PWP2, PWWP3A, PYM1, PYROXD1, PYROXD2, QPCT, QPCTL,
QRFPR, QRICH2, R3HCC1L, R3HDML, RAB11FIP4, RAB11FIP5, RAB13, RAB19, RAB26, RAB27A, RAB29, RAB34, RAB35, RAB38, RAB3B, RAB3D, RAB3IP, RAB4A, RAB4B, RABEP2, RABGAP1L, RABGEF1, RABIF, RABL6, RACGAP1,
RAD18, RAD21, RAD51, RAD51AP1, RAD51B, RAD54B, RAD54L2, RAF1, RAI2, RALGPS1, RAMP1, RANBP17, RANBP3, RANBP6, RAP1GAP, RAP1GDS1, RAP2C, RAPGEF4, RAPGEF5, RARG, RARS2, RASA2, RASA3, RASGEF1A, RASGRP1,
RASGRP3, RASL11A, RASSF1, RASSF10, RBAK, RBBP9, RBFOX1, RBKS, RBM12B, RBM14, RBM15B, RBM17, RBM18, RBM19, RBM22, RBM23, RBM24, RBM38, RBM42, RBM4B, RBP1, RCBTB1, RCBTB2, RCC1L, RCCD1,
RCHY1, RCL1, RCN2, RDH11, RDH14, RDH5, RECQL, RECQL5, REEP1, REEP6, REG3G, REG4, REL, RELCH, RELL1, REM1, RENBP, REPIN1, REPS2, RERG, REV1, REXO1, RFC1, RFC2, RFC3,
RFC5, RFLNB, RFWD3, RFX3, RFX5, RGP1, RGR, RGS1, RGS10, RGS12, RGS17, RHBDD1, RHBDD3, RHBDF2, RHCE, RHOBTB1, RHOBTB3, RHOD, RHPN2, RIDA, RILPL2, RIMBP2, RIMKLA, RIMS1, RIMS2

Term: abdominal aorta
Abdominal part of aorta: the distal part of the descending aorta, which is the continuation of the thoracic part and gives rise to the inferior phrenic, lumbar, median sacral, superior and inferior mesenteric, middle suprarenal, renal, and testicular or ovarian arteries, and celiac trunk.
Identifier: BTO:0002976
Parent terms: part of aorta
